# miR-targeted genes in muscle cell - TarBase(Homo sapiens)

Organism: Homo sapiens
Source: Harmonizome dataset WikiPathways Pathways 2014
Set type: pathway

Genes (419):
VEZT, GPD2, MIR106A, RFT1, RARS1, CDIPT, PDE3A, SLC4A10, SLC25A1, LOC728026, SDCBP, MIR20A, LAMC1, MIR199A2, ITGB4, MIR24-2, MIR26A2, HES1, MRC2, DSG2, C1QBP, ATP6V0E1, BACE1, TGFBR2, COMMD9,
TMEM43, MIR199B, PTPRF, SH3BP4, AP3B1, NCEH1, GALNT7, MIR16-1, ADIPOR2, CYP1B1, HMGA1, RBMS1, BET1, NAA15, SYNE1, NOTCH1, COIL, GNL3L, TMEM87A, MIR1244-3, SPARC, GRIK1-AS2, WDR11, UBE2J1, GFPT1,
MIR34B, ARCN1, TPM3, MIR19B2, ZEB1, GRIA2, MIR23A, RAB34, MIRLET7A3, DOCK7, MIR200B, CUL4B, ANAPC1, DHX15, SLC25A32, MIRLET7A1, CACNA2D1, GFM1, BACH1, NHERF2, ADAR, TXN2, HACD3, TMEM41B, CSF1,
BCL2, MIR378A, ACVR1B, CDK6, CORO1C, MRPS24, NT5E, ATP6V0A1, RCN2, SFXN1, NCOA3, MIR181B1, GNA13, POLA2, KPNA3, LOC730268, CHMP2A, CTSC, HSDL1, MBNL1, SLC25A13, MIR143, SHOC2, RDH10, MIR92A2,
MIR199A1, MIR9-3, MIR141, LUZP6, MIR15B, RAVER2, NUFIP2, NEDD4, SLC25A24, SLC38A5, TMED2, MIR17, EZH2, CDKAL1, MIR181B2, TBCA, WDFY1, SRSF10, TMT1A, ACP2, IGF2BP1, MIR129-2, DMTF1, HMOX1, ITGA2,
CAMTA1, SRF, MIR34C, PICALM, AGO3, MIR4680, ERBB2, MAGT1, MIR200C, MIR206, ERG, ARID4B, HYAL3, MIRLET7B, TMED7, TPPP3, SPTLC1, SPRYD4, PPP1R7, DOCK5, TTC9C, TUSC2, HDAC4, MIR3591, FGF2,
PTPA, IGF2R, P4HA2, MIRLET7G, MIR223, COL3A1, CDK5RAP3, UAP1, MIR26A1, SLC4A7, UBE4A, ARID1A, MIR106B, RAI14, GRPEL2, DNAJB1, TNFAIP2, PDLIM5, FADS2, DNMT3A, ARHGDIA, TPM2, POLR2C, IRS1, MIRLET7F2,
CYP51A1, SNX6, MCL1, PGM1, FNDC3A, MIR29B2, MIR27B, CDCP1, RAB6A, MAPK12, ZNF622, MET, MIR30A, SH3BGRL3, PDLIM7, COL1A2, KCNQ1, SNX15, SEC24A, POLD2, MIR107, IPO4, ANPEP, MIR124-3, CALCOCO2,
SPCS3, DHX40, SNHG4, HSD17B12, ATRX, ATP2A2, NFIA, LTN1, MTHFD2, HIPK3, E2F3, ASH2L, NUCLEOLIN, MIRLET7D, SRPRB, SLC7A6, TXNRD1, WNT5A, PXDN, MIRLET7A2, STRN, SLC12A4, MIRLET7C, MIR133B, PHLDB2,
TMED3, PTGES3L, LOC100996668, SLC12A2, CDK5RAP1, MAPK14, PPIB, CHORDC1, MIR221, E2F1, PPP3CA, CSNK1D, MIR1244-2, MIR29A, FSTL1, TDG, KRAS, SYNE2, MIR125A, VPS39, GEMIN7, LRRC8A, MIR200A, ATAD3B, MIR21,
LAMTOR3, VSNL1, G6PD, PWP1, TPM4, TMED7-TICAM2, LCLAT1, GAK, MIR1244-1, USP1, MOV10, PGRMC1, TNFRSF10B, SEC23A, CHD1, MIR29C, EGFR, FNDC3B, PKM, MIRLET7E, FRG1, CCNG1, AP3D1, NUCB1, GSTM4,
SLC1A4, IFRD1, TM6SF1, MIR23B, GALNT1, LOC100506248, ACAA2, CXCL12, ARL2-SNX15, MIR101-1, PKN2, NXN, PODXL, SERP1, MIR24-1, SYPL1, CIAO2A, STX7, MIR1-2, RHEB, GATC, CPOX, PDCD4, GPAM, SLC38A2,
CPNE8, FMNL2, CDKN1A, CEBPB, ABHD10, SLC38A1, SRSF9, CCN1, LRP1, MIR155, MTRR, CLDN1, PANX1, MIR34A, NRP1, PTBP2, PTPRJ, RAB30, BRPF3, PPIF, CBFB, MIR20B, SNAP29, CCND1, ATG9A,
MATR3, TRAM1, EHMT1, SEC62, NOTCH2, MIR1-1, PLK1, FAR1, MIR101-2, LAMTOR5, LOC100289097, MIR130A, SLC7A11, MYO1E, CLOCK, POLE4, TPM1, MIR29B1, MIR375, CARHSP1, MPZL1, TYMS, CTNNB1, ELMOD2, LMNB2,
RHOG, NELFCD, CAPG, MIR140, TP53INP1, CDKN1B, AMIGO2, SCYL1, ARF4, LPL, NAPG, MIR133A1, PRKCI, MIR124-2, CA12, MTPN, TMED10, MIR16-2, CD164, PTMA, GNPNAT1, MIR520H, AXL, RB1, ESR1,
WDR82, CSDE1, ERBB3, PAFAH1B2, MYO10, LUZP1, ANKFY1, TMEM109, MIR130B, RAD23B, KIT, MAPK7, RTN4, MIR9-2, CNOT9, MIR129-1, ABCG2, MIR122, SSNA1, MIR9-1, EIF4E, MYLIP, CSRP1, PSAT1, MIR124-1,
MIRLET7F1, MIR3074, COL1A1, NF2, PTGES3L-AARSD1, MIR222, MIR133A2, POGLUT3, YWHAQ, SNAP23, MIR145, RAB27B, ANP32B, LAMC2, THBS1, GJA1, MIR372, ATP6V1C1, CAND1
